microRNA set: response to amyloid-beta (GO:1904645)
Species: Mus musculus
Database: miEAA, GO Annotations indirect mature

microRNAs (42):
mmu-miR-758-3p, mmu-miR-467f, mmu-miR-132-3p, mmu-miR-301b-3p, mmu-miR-204-5p, mmu-miR-148a-3p, mmu-miR-19a-3p, mmu-miR-148b-3p, mmu-miR-3093-5p, mmu-miR-130a-3p, mmu-miR-128-3p, mmu-miR-466c-5p, mmu-miR-466a-5p, mmu-miR-466f-3p, mmu-miR-301a-3p, mmu-miR-672-3p, mmu-miR-466o-5p, mmu-miR-152-3p, mmu-miR-149-5p, mmu-miR-212-3p, mmu-miR-129-5p, mmu-miR-669n, mmu-miR-466l-5p, mmu-miR-21a-5p, mmu-miR-19b-3p,
mmu-miR-320-3p, mmu-miR-466k, mmu-miR-466e-5p, mmu-miR-1187, mmu-miR-669c-3p, mmu-miR-466b-5p, mmu-miR-466p-5p, mmu-miR-466i-5p, mmu-miR-466d-5p, mmu-miR-195a-5p, mmu-miR-9-5p, mmu-miR-669c-5p, mmu-miR-223-3p, mmu-miR-130b-3p, mmu-miR-425-5p, mmu-miR-466q, mmu-miR-340-5p
